FOXP1 (forkhead box P1)
Homo sapiens, ChEA3, Enrichr query co-occurrence library

Content: the 300 genes that most often appear with the factor in gene lists submitted for enrichment analysis

Co-occurring genes (298):
NCOA3, TCF7L2, BCL11A, NFIA, PTEN, PXDN, ARID1B, TRIO, RUNX1, HHAT, NFIB, TNRC6B, TBL1XR1, PIK3R1, ARID5B, DNMT3A, ZFHX3, LPP, LRIG1, ANKRD11, ETS1, TRAF3, EGR1, IGF1R, MED13L,
KMT2C, NR3C1, NUAK1, ZBTB20, CELF2, AUTS2, MYC, CHD2, MBNL1, BHLHE40, RORA, MEF2C, ATXN1, SMAD3, CDK6, CUX1, ANK2, DLEC1, JARID2, CREBBP, PBX1, KLF6, FOXO1, ERBIN, FLNB,
NAV2, DUSP6, BACH2, ZEB2, PDE4D, ATP1B1, TPM1, CD44, ZFP36L1, THBS1, KLF4, MYH10, DST, TGFBR2, ABLIM1, UTRN, KDM6B, NRP1, JUN, CTNNB1, SGK1, NCOR2, RERE, ETV6, HOOK2,
ASH1L, AHNAK, SMARCA2, AURKB, KMT2E, NR2F2, FOS, MYH9, ANK3, EP300, AFF3, NEDD4L, DDR2, CTDSP2, CRIM1, SOX4, CADM1, FOXO3, TRPS1, MEIS2, PRKCE, EBF1, NELL2, EXT1, CHD7,
DYRK1A, APP, PDPK1, ARID1A, SRCAP, RNASE12, ID2, NRIP1, ACTN1, MECOM, TNS3, MEIS1, KDM5B, WDFY3, SATB1, CDKN1A, FOXN3, FOSL2, PLPPR3, AXL, CHD6, BCL11B, DPYSL2, CCND2, PTP4A3,
ITPR1, PDE4B, EPHA4, PMEPA1, PTPRK, BTG1, SMIM29, ZMIZ1, PKN1, MTSS1, MARCKS, TXNIP, SETBP1, SMARCA4, AKAP13, BCL2, MSI2, SYNE1, FYN, ZFP36L2, FGFR2, PALLD, EPAS1, TCF12, KIAA1217,
MRTFA, STAT3, RBMS1, RUNX1T1, ECE1, PRDM1, ATP1A1, FNDC3B, LEF1, FGFR1, EGFR, SMAD7, PRKCB, PRKCA, CCND1, ABR, MYO10, SPTBN1, MAP3K1, FN1, SORBS2, DDIT4, MYT1L, CELSR1, KCNMA1,
CACNA2D3, HIF1A, SRRM2, SH3PXD2A, EFNA2, FRMD4A, FOXP2, ALCAM, PTPRM, ARHGAP26, SLC38A2, ASAP1, BCL6, NFAT5, HIVEP2, NR4A2, HOOK1, TLE4, RREB1, SERPINB8, PSD3, PRKCSH, ELMO1, PPP3CA, ZMYND8,
ADNP, VIM, CAMK2D, NFIX, RUNX2, KLF7, JAG1, CHD9, MACF1, CITED2, CALD1, POLR1G, GAS7, SOX9, ADGRL2, BASP1, CUL3, ITM2C, MICAL2, NDRG1, GSE1, VAV3, IRS2, MET, MAF,
BTG2, GABRB3, COBL, EFNB2, NEDD9, DUSP12, SETD5, ARHGAP5, KMT5B, TNS1, LRRFIP1, HDAC9, ZEB1, LPAR1, TEAD1, MEF2A, HDAC4, SLC38A1, VEGFA, PLPP3, TCF7L1, GATD3, MLF2, IRF2BP2, RGS2,
CHD3, KAT6B, SOX5, ANXA2, ETS2, ACTB, ANK1, MAST4, EFNA5, ARHGEF3, LMO7, MBNL2, ID3, KLF12, ROBO1, SVIL, NCKAP1, MTUS1, NFIC, DAPK1, CNKSR3, KIT, CAMTA1, HIVEP3, KLF3,
RBMS3, JMJD1C, MAP4K4, POGZ, HIPK2, SULF2, ITGB1, PLXNA2, NFKB1, ABCA1, PITPNC1, PRNP, TGFBR3, DOCK4, PITRM1, ADD3, AFF1, NOTCH1, CCN1, AKT3, SKIL, APBB2, ITGA6
